Gene set: adam8
Species: Homo sapiens
Database: Harmonizome dataset GeneRIF Biological Term Annotations
Description: ADAM metallopeptidase domain 8. This gene encodes a member of the ADAM (a disintegrin and metalloprotease domain) family. Members of this family are membrane-anchored proteins structurally related to snake venom disintegrins, and have been implicated in a variety of biological processes involving cell-cell and cell-matrix interactions, including fertilization, muscle development, and neurogenesis. The protein encoded by this gene may be involved in cell adhesion during neurodegeneration, and it is thought to be a target for allergic respiratory diseases, including asthma. Alternative splicing results in multiple transcript variants. [provided by RefSeq, Aug 2009] (NCBI Entrez Gene Database, 101)
Set type: biological term
Association: gene-biological term associations from literature-supported statements describing functions of genes
Measurement: association by literature curation

Genes (14):
FCER2, ADAM15, EGFR, ATF6, CXCL10, CCL20, MMP9, ADAM17, SELPLG, ADAM28, OAS1, ADAM10, ADAM8, ORMDL3
